# regulation of complement activation, alternative pathway

Organism: Macaca mulatta
Source: Gene Ontology annotations
Aspect: biological process
Evidence codes: IEA electronic annotation

Any process that modulates the frequency, rate or extent of the alternative pathway of complement activation.

Genes annotated directly (1):
- CFH (complement factor H): involved in, IEA

Further genes annotated to more specific terms (2):
- CFP (complement factor properdin)
- VSIG4 (V-set and immunoglobulin domain containing 4)

Identifier: GO:0030451
Synonyms: regulation of complement cascade, alternative pathway
Parent terms: is a regulation of complement activation; is a regulation of innate immune response
Regulates: regulates complement activation, alternative pathway
Child terms with annotated genes: negative regulation of complement activation, alternative pathway (1); positive regulation of complement activation, alternative pathway (1)
